Organism: Homo sapiens
Source: DisGeNET, all sources
Class: Neoplastic Process

Score below 0.1, mostly text-mined (14):
BRCA2 CD3D CD3E CD247 CDKN2A EZH2 MSH6 MUC6 PMS2 PTGS2 TP53 VEGFA ZAP70 H3P10

Disease: Endocervical Carcinoma
UMLS: C1299237
